regulation of protein complex assembly (GO:0043254)
Danio rerio, FishEnrichr library GO Biological Process 2018

Set type: genes annotated to a Gene Ontology biological process

Genes (15):
- impact (impact RWD domain protein)
- napaa (N-ethylmaleimide-sensitive factor attachment protein, alpha a)
- napab (N-ethylmaleimide-sensitive factor attachment protein, alpha b)
- napba (N-ethylmaleimide-sensitive factor attachment protein, beta a)
- napbb (N-ethylmaleimide-sensitive factor attachment protein, beta b)
- preb (prolactin regulatory element binding)
- sar1ab (secretion associated, Ras related GTPase 1Ab)
- sar1b (secretion associated, Ras related GTPase 1B)
- sec23a (Sec23 homolog A, coat complex II component)
- sec23b (SEC23 homolog B, coat complex II component)
- vegfaa (vascular endothelial growth factor Aa)
- vps11 (VPS11 core subunit of CORVET and HOPS complexes)
- vps16 (VPS16 core subunit of CORVET and HOPS complexes)
- vps18 (VPS18 core subunit of CORVET and HOPS complexes)
- vps41 (VPS41 subunit of HOPS complex)
